Thyroiditis
Homo sapiens, Enrichr library Jensen DISEASES

Set type: genes associated with a disease
Resource: http://diseases.jensenlab.org/

Genes (17):
CALCA, CD4, CD8A, CTLA4, DDX41, FOXE1, H2AC18, H2AC20, IFNA1, POMC, PRSS3, SMUG1, TG, TNFRSF25, TPO, TRH, TSHR
